Organism: Rattus norvegicus
Source: miEAA, GO Annotations indirect mature

microRNAs (1):
rno-miR-214-3p

microRNA set: ventricular zone neuroblast division (GO:0021847)
